Organism: Homo sapiens
Source: Enrichr library Rummagene signatures
Set type: gene sets mined from supplementary tables of open-access papers
Resource: https://rummagene.com/

Labelled down (681):
ABLIM3, THAP1, TAF1, SPTAN1, LDLRAP1, NRIP1, NGF, RALYL, GATA1, DRAP1, EGR1, HDAC2, PPP2CA, GPRASP1, PBX3, TUBA1B, KRT10, NPR2, CHRM3, ACTB, ESR1, HSP90AA1, PSMC1, RHOA, PRKCA,
MAG, KCNQ5, USP6, PI4KB, SHC3, EDF1, ITGAV, PSMC6, OLIG2, ALDOA, SCD, MMP1, WWP1, GIPC1, E2F4, CRHBP, ZBTB25, CHGB, DLG3, POLR2B, ENTPD6, ACTN1, RECQL5, SRC, SST,
FKBP1C, EP300, OPRM1, DYRK2, ADCY1, AKT1S1, RGS16, SMPD3, SMAD7, EPHA4, PTCD3, GOT1, GNAI1, TRIM28, TCF4, MYRIP, EGFR, BCAP31, RGS6, PI4KA, SIN3A, SALL1, PKN1, DDIT3, TRMT2A,
ADAM2, SNRPE, DYNC1H1, KIT, ZBTB7A, USP14, GPX4, POLH, RANBP2, DLG4, VPS25, DDX24, GNB1, HTR2C, RBX1, TYR, WDR5, IRF1, HK1, PSMB5, USF2, PTK2B, MCRS1, DYNC1I1, TSG101,
SS18L1, RAD21, NAGK, RBBP4, GPAA1, SGTA, TTK, CRKL, EP400, MYCBP2, KHDRBS1, DVL1P1, CRHR2, CHD3, NOL4, AP2M1, UCHL1, RAB3B, TLN1, LDB3, PTPN1, KCNA2, GRIN2A, MAP2K4, TYMS,
HTR2A, RNF11, NFYB, PAFAH1B1, STX12, PRKAR1A, CHD8, FOSL1, POT1, TOMM20, SREBF2, HRAS, CASK, CALM1, CDK5, UTP14A, SMAD2, EIF1B, AR, TAF1L, RYBP, CCK, SMARCA2, FKBP1A, RSPRY1,
CDK4, PRKCI, MGMT, BTRC, ATP5F1A, KCNH2, GMPS, TRIP13, PTPN11, GRK5, SMAD3, MPI, SYNJ2, TRIB3, NDN, MRPS26, FGFR4, KCNQ2, PRP4K, FCRL3, PRKCSH, ALB, USP33, RASA1, LPAR2,
F5, HSPA4, GABARAPL2, ATXN1, YWHAB, TRADD, RPL31, RABIF, COPS5, PRKACB, GSTK1, EPS15, RAN, CRBN, PIN1, RET, EXOSC5, UBE2NL, SPHK2, PHB2, JAK2, MME, ATP6V0D1, PPME1, ZNF638,
SLN, SRF, CKAP5, ARHGDIA, GABPA, DVL1, USP32, RTN3, H2AX, PLK1, ELOB, ATP6V0E2, PDGFRA, STAM, PSME1, DNM1, ADAM15, GRM7, NCBP2L, STMN2, STAT2, PAX5, CDS2, UBC, EXOSC6,
GSTA5, LPL, ILK, MAPK1, TAF7, RAB3A, SYT3, SP1, RPH3A, IKBKG, UCHL5, MYO5A, RHOG, BNIPL, VPS11, SMARCA4, TRPC3, CNR1, EXOSC10, GATA4, HMGB1, PIK3CB, SNCA, MAP2K1, USP8,
CALR, POLR1C, CDIPT, UBE2D2, PFDN1, NDUFS2, ZFPM2, XRCC6, GSTP1, CTBP2, POLR2I, RASGRF2, FGFR2, SYNJ1, SRPRB, BCL2L1, MEF2C, ZWINT, PAK4, AKT1, SUZ12, CAMK4, BMPR2, SNCG, STX1A,
GNAS, CRH, GDI2, VLDLR, GPI, IER3, TNFRSF25, PDK2, PRKAA2, GSTA3, FASN, TUBA4A, SKP1, PRKCE, GAPDH, BUB3, NRF1, MMP7, CDC5L, PPP3CA, FN1, NAPA, ATN1, RPS6KB2, VDAC1,
PRMT1, RNF144A, VTA1, TRAF2, TBXA2R, STK3, MID2, YWHAG, NFE2, TAT, F2RL2, E2F3, VPS4B, AP1S1, CAMK2B, PMVK, HMMR, TSPYL4, MAPK6, YY1, COPS2, RUVBL2, HSF1, STAU1, COL4A5,
THBS1, RIT2, CD2BP2, E2F1, PSMA1, VPS4A, PRKAR2A, SUB1, TRIM37, PTPN12, ADSS1, MAPK8, RAB27B, PSMD4, SLC25A1, VRK3, VAMP2, CDS1, BDNF, COIL, TOLLIP, GTF3C1, HTT, UPRT, CSNK2A3,
PLCG1, ARAF, AK5, TRAF3, PRNP, PPARGC1A, FZD4, CXCR1, ATP5F1C, ABL1, HNRNPH1, UBQLN4, GABRG2, NEFL, MIF, KCNB1, SYT1, NCBP2, CHMP1B, ATP6V0B, TAC1, HADHA, ATF4, BACE1, GSTZ1,
HPCAL1, CS, ADAR, JUND, NFKB1, ALCAM, YWHAE, MAP1LC3B2, FASTK, PSAP, DCTN2, GOT2, PARP1, CCDC85B, PDE2A, APP, MAP1LC3B, RPS6KA2, IGSF21, KRAS, NR3C1, CCND1, TPI1, OCRL, TERF2,
COL4A3, SH3KBP1, CTBP1, GSTA1, PYGB, ITPKA, NME1, E2F6, CSNK2B, MAPK8IP1, TERF2IP, CCHCR1, MED31, YWHAZ, PRKCB, ARRB2, NMNAT2, PTN, TBK1, PDE6D, IVL, ACTN2, TAF6, VSNL1, HSP90AA4P,
TUBA1A, SDC1, TRAF6, STK16, MDH1, RAP1A, UNC13B, PRKN, SMAD4, APBB1, RANBP1, IGF1, KRT18, NCOR2, PCNA, PRKCD, PRKCZ, DAPK1, EXOSC7, RGS2, SHH, NTRK2, IFNAR1, MBP, CTCF,
VHL, RABAC1, SETDB1, RPS6KB1, ALAS1, ALDOC, FURIN, GORASP2, BRCA1, RGS4, ALG3, PEA15, RAC1, FBP1, DDB1, TBP, NEDD8, CCNC, HNRNPK, NAP1L5, AKR1B1, ARPC3, PRKACA, NADK, CX3CR1,
AGRN, APEX1, PJA1, ITCH, MOAP1, SH3GL3, HSP90AB3P, MAPT, ARHGDIG, SP2, PEBP1, ELOC, PIK3R1, NR2C2, FOXA2, PRKCG, MAP3K7, SNAP29, VDAC3, STRN4, GAD1, PPP3R1, BMP2, NCALD, CDC37,
GRB2, TRPC5, CAMSAP1, DAZAP2, UBE2N, TCF12, STAM2, SMC3, AKAP3, GRIN1, CPE, JAG1, LMO4, CHRNA4, SH3GL2, CD247, LDOC1, PSEN1, PLCB1, MAPK14, USP11, TERF1, TUBB, COPS4, EIF3I,
LNX1, TYRO3, NPY, RGS7, ATP5F1B, SKAP1, YWHAQ, TUBB3, ZYX, WDR82, VIPR1, PFKM, PLN, UBQLN1, UTP6, SLC8A2, POLR2A, UBE2K, TFAP2A, HSP90AB1, GNPNAT1, FECH, INSR, PLG, JAK1,
PLAT, SHMT2, MAPK9, HNF4A, HSPA9, FSHR, ATP2A2, UBB, CRMP1, RNPS1, DNAJC11, GTF2F1, POLR2L, RAI1, WDR77, UNC119, GRP, NCOR1, THAP7, PHYHIP, HDAC5, TUBGCP4, CREBBP, UTP14C, TBPL1,
SMARCB1, RBP1, DDC, USF1, FCRL5, JUP, PACSIN1, ATF2, TCEA2, NOS1, CSNK2A1, YWHAH, RALA, GAD2, AP3M2, IDH3B, HMGA1, ZW10, RAB7A, COL12A1, PUF60, SIRT6, PSMA7, MED23, CXXC1,
USP21, UBA1, ADCY5, PRMT5, PPP2R1A, LIPA, RGS3, UBA52, C1QBP, ARL6IP5, MAPK10, ADORA1, CLTC, CDC42, ATF6, DMAP1, ITGA7, CRK, PSMA3, SYN1, GTF2B, RIMS1, ANXA7, HDAC3, DYNLL1,
HPRT1, IL6, MTA1, PMM1, PSMC5, SNAPC5, SUMO1, RFX5, JUN, ACVR1, AMPH, NIF3L1, FHL2, DVL2, DGAT1, MDFI, PAK1, CATSPERT, PLCB3, TUBB2A, PRKDC, ATXN2, PLA2G2A, NDUFA5, USP13,
POLR3A, PJA2, NDEL1, GNAO1, BHLHE40, STXBP1, EIF4H, LSM1, DUT, RAP1GAP, ZFC3H1, ADAM17, STUB1, MDM2, TH, STRN, PHKB, CCR7, DDX5, RPP14, SUCLG1, ZAP70, CPNE4, SNAP25, CNOT7,
ID2, MEPCE, STAT1, MAGED1, GSTA2, VCP

Gene list: PMC5974201-Data Sheet 1.XLS-Young Vs AD Down-Node1
Study: PMC5974201
